# phospholipid homeostasis

Organism: Sus scrofa
Source: Gene Ontology annotations
Aspect: biological process
Evidence codes: IBA biological aspect of ancestor; IEA electronic annotation

Any process involved in the maintenance of an internal steady state of phospholipid within an organism or cell.

Genes annotated directly (3):
- TLCD2 (TLC domain containing 2): involved in, IBA; IEA
- TLCD1 (TLC domain containing 1): involved in, IBA; IEA
- ANGPTL3 (angiopoietin like 3): involved in, IBA; IEA

Genes annotated directly: involved in, IEA (9):
ABCA1 ABCA3 ABCG1 HNF4A LIPG OSBPL10 OSBPL11 OSBPL9 RCN3

Identifier: GO:0055091
Parent terms: is a lipid homeostasis
